Organism: Schizosaccharomyces pombe
Source: Gene Ontology annotations
Aspect: molecular function
Evidence codes: IDA direct assay

Genes annotated directly (3):
- zfs1 (zinc finger protein): enables, IDA PMID:30601114
- puf3 (pumilio family RNA-binding protein Puf3): enables, IDA PMID:30601114
- mmi1 (YTH family RNA-binding protein Mmi1): enables, IDA PMID:27851962

GO term: CCR4-NOT complex binding
Binding to a CCR4-NOT complex.
Identifier: GO:1905762
Parent terms: is a protein-containing complex binding
